diplotene region organization variant WBPhenotype:0001950
Caenorhabditis elegans, WormEnrichr library Phenotypes WormBase 2018

Set type: genes associated with a phenotype

Genes (197):
abcf-1, act-5, ani-2, apb-1, arf-1, arf-5, arp-11, atad-3, atp-1, atp-2, atp-3, atp-4, atx-2, B0250.3, byn-1, C05C8.7, C37C3.2, C47G2.3, cal-6, ccm-3, cct-1, cct-5, cct-6, chc-1, cmd-1,
col-131, copa-1, copb-1, copb-2, copd-1, copg-1, copz-1, cyc-2.1, dars-1, dyn-1, E03H4.8, eef-1G, egg-3, egl-45, eif-1, eif-2Bdelta, eif-2gamma, erfa-3, F01G10.9, F49C12.12, F59C6.12, fars-1, fib-1, gbf-1, gck-1,
ggtb-1, gld-1, glp-4, hmgr-1, hmgs-1, hrpr-1, hsp-4, ifg-1, ima-3, imb-3, inx-14, kars-1, kdp-1, lars-1, let-607, let-70, let-711, lin-3, lin-41, lpd-2, lpd-7, mdt-17, mog-7, mrps-10, mup-2,
nars-1, ndab-2, ndub-10, ned-8, nhr-112, npp-7, orai-1, paa-1, pas-6, pat-10, pat-3, pat-4, pbs-1, pbs-5, perm-5, pes-8, pigb-1, plc-3, plrg-1, pod-1, prp-4, prp-8, puf-3, rab-11.1, rab-5,
ran-1, rbx-1, rei-2, rhgf-3, ribo-1, rike-1, rme-8, rpb-11, rpb-2, rpc-2, rpc-25, rpl-10L, rpl-11.1, rpl-14, rpl-18, rpl-18A, rpl-19, rpl-21, rpl-22, rpl-23, rpl-23A.2, rpl-24, rpl-3, rpl-30, rpl-35,
rpl-36, rpl-36A, rpl-4, rpl-5, rpl-6, rpl-7, rpl-7A, rpl-8, rpl-9, rplp-0, rpn-1, rpn-2, rpn-3, rpn-7, rps-11, rps-12, rps-13, rps-14, rps-16, rps-17, rps-18, rps-2, rps-21, rps-24, rps-28,
rps-29, rps-3, rps-6, rpsa-1, rrsr-1, sar-1, sec-12, sec-23, sec-24.1, sec-61.A, sftb-1, skp-1, sly-1, smgl-1, snap-1, snap-29, snr-4, snr-6, spcs-2, spcs-3, spg-7, spk-1, stt-3, syf-3, syx-4,
T01C3.11, T07A9.14, timm-23, tomm-40, tost-1, ttr-14, uba-1, ubq-1, unc-32, utp-14, vha-1, vha-12, vha-13, vha-14, vha-19, vha-4, vha-9, wee-1.3, Y32G9B.1, Y54G2A.15, Y57E12AL.6, Y73B3A.18
